Disease: Wiedemann-Rautenstrauch syndrome
Species: Danio rerio
Database: Alliance of Genome Resources disease annotations
Description: A progeroid syndrome that is characterized by intrauterine growth retardation, failure to thrive, short stature, a progeroid appearance, hypotonia, and variable mental impairment and that has material basis in compound heterozygous mutation in the POLR3A gene on chromosome 10q22.
Identifier: DOID:0081333
Synonyms: neonatal progeroid syndrome; neonatal pseudo-hydrocephalic progeroid syndrome; WDRTS; WIEDEMANN-RAUTENSTRAUCH-LIKE PROGEROID SYNDROME
Parent terms: is a autosomal recessive disease; is a progeroid syndrome; is a progeria; is a Fetal Growth Retardation
Evidence codes: IEA electronic annotation

Associated genes (1):
- polr3a (polymerase (RNA) III (DNA directed) polypeptide A): implicated via orthology, IEA based on POLR3A (Hsa)
